# DNA replication checkpoint signaling

Organism: Canis lupus familiaris
Source: Gene Ontology annotations
Aspect: biological process
Evidence codes: IBA biological aspect of ancestor; IEA electronic annotation

A signal transduction process that contributes to a DNA replication checkpoint, that prevents the initiation of nuclear division until DNA replication is complete, thereby ensuring that progeny inherit a full complement of the genome.

Genes annotated directly (3):
- DNA2 (DNA replication helicase/nuclease 2): involved in, IEA
- TIPIN (TIMELESS interacting protein): involved in, IEA
- TOPBP1 (DNA topoisomerase II binding protein 1): involved in, IEA

Genes annotated directly: involved in, IBA; IEA (4):
- CDT1 (chromatin licensing and DNA replication factor 1)
- MDC1 (mediator of DNA damage checkpoint 1)
- RAD9A (RAD9 checkpoint clamp component A)
- TIMELESS (timeless circadian regulator)

Further genes annotated to more specific terms (10):
- TICRR (TOPBP1 interacting checkpoint and replication regulator)
- RAD17 (RAD17 checkpoint clamp loader component)
- CDC6 (cell division cycle 6)
- LOC119877459 (checkpoint protein HUS1)
- NAE1 (NEDD8 activating enzyme E1 subunit 1)
- ORC1 (origin recognition complex subunit 1)
- ZNF830 (zinc finger protein 830)
- HUS1 (HUS1 checkpoint clamp component)
- DONSON (DNA replication fork stabilization factor DONSON)
- CLSPN (claspin)

Identifier: GO:0000076
Synonyms: DNA replication checkpoint; signal transduction involved in DNA replication checkpoint
Parent terms: is a DNA integrity checkpoint signaling
Child terms with annotated genes: mitotic DNA replication checkpoint signaling (11)
